# PMC9461145-Table1.XLSX-up-IGFBP2

Organism: Homo sapiens
Source: Enrichr library Rummagene signatures
Set type: gene sets mined from supplementary tables of open-access papers
Resource: https://rummagene.com/

Labelled up (741):
RBM3, CORO1C, KCTD3, TGFB1, NXN, PMF1-BGLAP, PARP16, POSTN, ACTR2, IL1B, CDC123, TNIK, LAPTM5, SFRP2, LRGUK, LASP1, CBLB, TSPAN2, NINJ1, YWHAZ, SERPINE1, HAVCR1, RHNO1, TMEM229B, PDIA4,
CTSZ, SLC35A4, RNF4, DDIAS, CD53, CDC20, DDX39A, BICRA, DRD1, FAM219B, RAB31, GAB2, ASGR2, MYOF, SNX2, ZBTB34, GLIPR1, HBZ, REG3G, IFITM1, COMMD7, LHX1, ST3GAL4, BAZ1A, EGR1,
MOB3A, INKA1, CDKN3, METRNL, CTSE, TSPAN5, NHP2, DAB2, SLPI, ARHGAP30, PRELID1, CNOT4, HMOX1, GAK, SLC22A2, MX2, GADD45B, LRRC59, PTBP1, PCDHB12, AP3S1, PLOD2, PABPC3, COL1A2, CDR2,
KLF10, SERPINB9, PTPRCAP, DIAPH3, PIP4K2A, SLC26A8, CTSA, CPS1, MCRS1, HNRNPA1L2, SLC52A2, LMNB1, FOLR3, BRAT1, NXPH3, CD300A, MRTO4, CCNB1, TMEM97, GPR161, PDE3B, SSBP3, NOP58, LGMN, RAB8A,
MEX3C, LAMP2, RRM1, CGREF1, RASSF5, B4GALT1, THOC3, RAN, FLNA, DOCK8, TOP2A, TMOD2, C3, ARPC5, ZMYM3, SFXN1, TSSC4, ICOS, GM2A, RNF25, SRC, PTPN18, SMPDL3A, CAPZA1, RIPK1,
PRIM1, VCAN, PLS3, MCAM, AQP4, CCSAP, COL8A1, CD82, EDEM2, WSB1, CCN2, VMP1, MDFIC, RAC2, ACTG1, ICAM1, PCGF6, FBN1, MAPRE1, CXCL3, EMB, GTPBP4, TLCD3A, PAIP1, TCF19,
RRP1, APPL1, DTX4, BUD13, SLC71A2, CERS4, RPS6KC1, SELL, PXDN, GGH, TPSAB1, CEBPA, SLC25A48, MELK, CD200, RGS10, CXCL1, NUP85, SSR1, PHGDH, FCGR2C, NANS, MSMB, PRPS2, LTA4H,
SOCS3, TGFB2, GBA1, SLC6A9, ADAMTS1, XBP1, LYST, IL17RA, ANKRD44, IFI30, NADK, NOC2L, SGK1, PGAP6, HM13, FXYD5, PLD2, TMEM167A, NAV1, HILPDA, GUSB, GCH1, REG3A, PHF20, RGS8,
CSTB, UBE2C, DNAJB1, FOSL1, LYVE1, APOE, MCM4, CERS6, LCP2, PSCA, FCGR2B, PRIM2, CCR5, HTATIP2, PNP, HNRNPA3, ATF3, SRPX2, ERP29, MAF, POU3F1, CCL4, TMED7, PLAU, KDELR2,
ARG1, SLC50A1, S100A8, PRAF2, RRBP1, GABRA3, TUBB2B, SMARCB1, PIK3R2, CD14, SLC66A1, KDELR3, SH3BP5L, SPC24, P4HA1, NR2F2, ST8SIA1, CYP1B1, CKAP4, SPPL2B, SLC39A8, SLC16A12, FOXC1, ELOVL6, TRA2B,
PYCR2, UBASH3B, STK10, ELK3, OGFR, HCK, NLN, SLC15A1, LGALS3, RAC1, PAX8, GRB10, IL6, SBF1, PIEZO1, NDRG1, NR1I3, CYRIB, SNRPA, HIF1A, MPHOSPH10, GDPD5, IL24, TNFRSF1A, METTL26,
S100A6, GALK1, CCL2, STK24, S100A9, RBM14-RBM4, BCL2L15, EVI2A, FGA, SPINT2, PRPF18, NECTIN2, CR1L, FER, WDPCP, MADD, ARHGDIA, CRYBB2, MX1, ECE1, ANP32E, FXYD2, LIMA1, POU2F2, P2RY6,
LIG3, S100A4, POU1F1, CCR1, ASIC5, HHEX, CDCA4, PLAUR, LOX, PCLAF, LIMD2, IFI35, MDC1, TOMM40L, DNAAF1, MPEG1, PHF19, CYBA, PTTG1, LMF2, DEPDC1, BCAT1, IFITM3, ANPEP, GMFG,
GRN, XPO6, HAUS1, SCNN1G, STK17B, PARP2, RAI14, SLC7A8, TUBB, GNG10, SLC52A1, ARF4, CTSB, TUBB6, CXCL2, ZFP36L2, TMEM121, CD52, ASNS, FABP5P3, CORO1A, CSF1R, CTRC, AGA, FOS,
PPP1R12C, PRDM4, EMP3, ATP1B3, FGF7, PLK1, MMP14, PF4, RNASET2, GLRX, RAD51C, CELA1, SLC12A5, ATP6V1B2, RBPJ, FCHSD2, CNP, OSTF1, ATP6V1A, FCRL6, ABRACL, ANGPTL4, NPDC1, EXOSC1, TGM1,
SLC3A2, CDK5RAP3, DNAJC3, RACGAP1, HSD17B12, CDK4, XPO1, PALB2, NUCB2, MPG, BCL9, CD44, RGS16, INO80C, PTER, TNFAIP6, MS4A6A, KIFC1, TK1, PTPRF, PHF21A, SEC23B, SLCO2A1, CCR2, COL1A1,
TRPV2, IL1R2, RNH1, NIPSNAP3B, TPM4, ARHGAP25, PCOLCE, PMF1, PTTG3P, NAP1L1, SIN3B, MAP3K9, PEDS1, IFRD1, SCARB2, G6PD, IFNAR1, CYFIP1, ARPC3, GRK6, MYRF, HNRNPA1, GOLM2, TCN2, PF4V1,
LEPROTL1, CALD1, ASS1, TMEM37, PLCG2, TGFBI, NIP7, TUBB2A, DUSP14, SRSF9, DYNLT1, CNTN5, STX3, DERL2, CAPG, RGS14, ASB9, SOAT1, TP53, B4GALT6, AIF1, MYD88, COL5A2, ELOA, GPR176,
CLEC11A, PGLYRP1, LRWD1, SH3BGRL3, HSD17B7, MCM6, PDE7A, GPSM3, COL4A1, PDPN, LPCAT1, PPP2R1B, ADCY3, CACNA1F, TUBB3, TRAF3IP2, LY86, PRSS35, MTFR1, SUDS3, COL5A1, HS1BP3, TPSB2, PABPC1, C5AR1,
SIPA1, JUNB, DGAT2, CNIH4, RBM14, TMBIM1, DEDD, PSPH, TNFRSF12A, CDH11, FST, TNC, RASA3, PLPP5, BCLAF1, ANXA1, CMTM7, SAT1, EIF2S1, RCE1, PCP4, CAMLG, SPP1, TEKT1, BRD2,
PTN, SCAMP2, CD38, NIPSNAP3A, ACD, RHOA, LYN, SERP1, HTR2B, CHAF1A, B3GALNT1, PDK3, IKBIP, TYROBP, TBC1D13, SEPHS1, GPN2, PTGIS, MTPN, NEO1, LPCAT4, MCM2, COTL1, FPGS, TNF,
MAN2B1, SDC4, RGS18, ACAP1, IFITM10, PSAT1, MMP7, DCHS1, CKS2, GATM, PTBP3, HNRNPU, CDC42EP5, IQGAP1, ELFN2, SKIC2, GBGT1, BMP2, DUSP6, CR1, FGL2, RAP1BL, MSN, EGR2, IL4R,
KIF22, TFPI2, ERRFI1, CD86, ALOX5AP, MAN2A1, RFC3, ANXA4, LYL1, SYT17, TMED7-TICAM2, GPNMB, KLHL6, TRADD, CTSL, GPR137B, CSRP1, ATP6V0E1, MED7, SF3A1, SSR2, GLMP, VAV1, PGF, ATP13A2,
UBL5, SEC13, RPN1, MFAP5, VAT1, TIMP1, HNRNPA1L3, P3H1, GEMIN4, TNFSF13, TFE3, AHCY, TYMS, PRR13, PDLIM7, TKT, SDC1, PTTG2, FBXL6, ELOVL1, ARHGDIB, COL18A1, FSTL1, CASP8, CAP1,
PGRMC1, SENP1, FERMT3, ALDH18A1, IGSF6, ZFAND2A, CD93, EXT1, PLPP2, ADAM15, CNN2, DRAM2, GABRA6, NDFIP2, EDEM1, PEMT, CCL4L1, PTPRJ, NUCLEOLIN, GAB4, CHRNA5, ERAP1, RPL7, IL33R, OLR1,
ACSL4, TTC9, RAP1B, CCL27, ADCYAP1R1, GAR1, RBM47, NSMCE3, FCER1G, PLEK, CFP, POLR1E, TWF1, DNPH1, PDLIM5, PURB, SLC39A7, RCL1, IL18, PEDS1-UBE2V1, EFHD2, BLVRA, MAD2L1, MS4A6E, ERH,
ACTN1, GUCY1B1, TEX2, COLEC12, INHBB, FNIP2, PTPRC, ACTA2, REEP4, PCDHB11, SLC1A6, FGR, RIN3, ARPC1B, KLF13, CDCA3, APBB1IP, FABP5, JAKMIP1, IL17B, TRAM1, S100A11, C1QTNF6, KIF20A, CRELD2,
FLRT2, SLC6A17, PA2G4, DNASE2, CCL4L2, MAK16, PRR36, PTPRO, MILR1, NECAP2, TPM3, HIP1, SKAP2, MMP12, GNB1, ACLY, UBIAD1, FOXM1, CLEC10A, RAB9A, TNFRSF11B, PLD4, FCGR2A, KPNB1, TAGLN2,
CD8A, DPM2, PLXNB2, RHOG, ARL11, ALDH1A2, PFN1, MARCKS, PLIN2, KNSTRN, S100A10, TAF13, VSIR, ACSL5, SMS, SEC61A1, RGS3, SPG21, LITAF, CTSS, CAPRIN1, NEGR1, TMEM123, CTSV, HMGCS1,
FN1, ADSS2, CADPS2, PSEN1, ALYREF, DRAM1, TMPO, FARSA, ENPP3, CASP1, GNB4, FOLR2, HOGA1, NIBAN2, HEBP1, ACAT2

Study: PMC9461145
